Organism: Bos taurus
Source: Gene Ontology annotations
Aspect: biological process
Evidence codes: IBA biological aspect of ancestor; IEA electronic annotation; ISS sequence or structural similarity

Genes annotated directly (3):
- CD36 (CD36 molecule (CD36 blood group)): involved in, ISS
- F11R (F11 receptor): involved in, IBA; IEA
- LEP (leptin): involved in, IEA; ISS

Further genes annotated to more specific terms (4):
LIMA1 HEPH LDLR PLS1

GO term: intestinal absorption
A process in which nutrients are taken up from the contents of the intestine.
Identifier: GO:0050892
Parent terms: is a digestive system process
Child terms with annotated genes: intestinal lipid absorption (3); intestinal hexose absorption (1); intestinal iron absorption (1)
